Organism: Homo sapiens
Source: KEA3, PhosphoNetworks.rawKSI library
Content: substrates found on protein microarrays (PhosphoNetworks)

Substrates (108):
- ABI2 (abl interactor 2)
- ACAP2 (ArfGAP with coiled-coil, ankyrin repeat and PH domains 2)
- ANKS1A (ankyrin repeat and sterile alpha motif domain containing 1A)
- ARAP1 (ArfGAP with RhoGAP domain, ankyrin repeat and PH domain 1)
- ARHGAP20 (Rho GTPase activating protein 20)
- ARID3A (AT-rich interaction domain 3A)
- ARID3B (AT-rich interaction domain 3B)
- ASAP3 (ArfGAP with SH3 domain, ankyrin repeat and PH domain 3)
- ATF6 (activating transcription factor 6)
- AURKC (aurora kinase C)
- BFAR (bifunctional apoptosis regulator)
- BMX (BMX non-receptor tyrosine kinase)
- CAMKK1 (calcium/calmodulin dependent protein kinase kinase 1)
- CCM2 (CCM2 scaffold protein)
- CHEK2 (checkpoint kinase 2)
- CHGB (chromogranin B)
- CLK1 (CDC like kinase 1)
- CNOT6 (CCR4-NOT transcription complex subunit 6)
- CSAG2 (CSAG family member 2)
- CSNK1G2 (casein kinase 1 gamma 2)
- CSNK2A2 (casein kinase 2 alpha 2)
- CSRP3 (cysteine and glycine rich protein 3)
- CSTF2T (cleavage stimulation factor subunit 2 tau variant)
- CTTN (cortactin)
- DDX39A (DExD-box helicase 39A)
- DFFB (DNA fragmentation factor subunit beta)
- DNAJB2 (DnaJ heat shock protein family (Hsp40) member B2)
- E2F3 (E2F transcription factor 3)
- EEF1AKMT1 (EEF1A lysine methyltransferase 1)
- EIF2AK2 (eukaryotic translation initiation factor 2 alpha kinase 2)
- EIF4B (eukaryotic translation initiation factor 4B)
- ETS1 (ETS proto-oncogene 1, transcription factor)
- ETV7 (ETS variant transcription factor 7)
- FGR (FGR proto-oncogene, Src family tyrosine kinase)
- FOXN3 (forkhead box N3)
- FOXP4 (forkhead box P4)
- GMEB1 (glucocorticoid modulatory element binding protein 1)
- GPBP1 (GC-rich promoter binding protein 1)
- HCLS1 (hematopoietic cell-specific Lyn substrate 1)
- HMGN3 (high mobility group nucleosomal binding domain 3)
- HMGN5 (high mobility group nucleosome binding domain 5)
- KHDC4 (KH domain containing 4, pre-mRNA splicing factor)
- KLHL25 (kelch like family member 25)
- LDOC1 (LDOC1 regulator of NFKB signaling)
- LIG1 (DNA ligase 1)
- LZTFL1 (leucine zipper transcription factor like 1)
- MAGEA12 (MAGE family member A12)
- MAP4K5 (mitogen-activated protein kinase kinase kinase kinase 5)
- MAPK7 (mitogen-activated protein kinase 7)
- MAPK8 (mitogen-activated protein kinase 8)
- MBNL3 (muscleblind like splicing regulator 3)
- MCM5 (minichromosome maintenance complex component 5)
- MDFI (MyoD family inhibitor)
- MDM4 (MDM4 regulator of p53)
- MEIS2 (Meis homeobox 2)
- MIS18BP1 (MIS18 binding protein 1)
- MLX (MAX dimerization protein MLX)
- MXD1 (MAX dimerization protein 1)
- MYRF (myelin regulatory factor)
- NCBP2 (nuclear cap binding protein subunit 2)
- NOC2L (NOC2 like nucleolar associated transcriptional repressor)
- NRIP2 (nuclear receptor interacting protein 2)
- NUP107 (nucleoporin 107)
- NUP133 (nucleoporin 133)
- OPTN (optineurin)
- PBX2 (PBX homeobox 2)
- PHAX (phosphorylated adaptor for RNA export)
- PKNOX1 (PBX/knotted 1 homeobox 1)
- PLCD4 (phospholipase C delta 4)
- POGK (pogo transposable element derived with KRAB domain)
- PRKACA (protein kinase cAMP-activated catalytic subunit alpha)
- PRKACB (protein kinase cAMP-activated catalytic subunit beta)
- PRKAR1A (protein kinase cAMP-dependent type I regulatory subunit alpha)
- PRNP (prion protein (Kanno blood group))
- RAD51D (RAD51 paralog D)
- RBM17 (RNA binding motif protein 17)
- RBM46 (RNA binding motif protein 46)
- RIPK3 (receptor interacting serine/threonine kinase 3)
- RORC (RAR related orphan receptor C)
- RPA2 (replication protein A2)
- RPS6KA2 (ribosomal protein S6 kinase A2)
- RUNX1T1 (RUNX1 partner transcriptional co-repressor 1)
- RXRG (retinoid X receptor gamma)
- SFMBT1 (Scm like with four mbt domains 1)
- SMYD5 (SMYD family member 5)
- SOX10 (SRY-box transcription factor 10)
- SSBP3 (single stranded DNA binding protein 3)
- SSBP4 (single stranded DNA binding protein 4)
- SUCLG1 (succinate-CoA ligase GDP/ADP-forming subunit alpha)
- TAF6 (TATA-box binding protein associated factor 6)
- TERF2IP (TERF2 interacting protein)
- THOC1 (THO complex subunit 1)
- TOB2 (transducer of ERBB2, 2)
- TRIP10 (thyroid hormone receptor interactor 10)
- UTP6 (UTP6 small subunit processome component)
- ZBED1 (zinc finger BED-type containing 1)
- ZBTB18 (zinc finger and BTB domain containing 18)
- ZBTB44 (zinc finger and BTB domain containing 44)
- ZC3H7A (zinc finger CCCH-type containing 7A)
- ZCCHC8 (zinc finger CCHC-type containing 8)
- ZCCHC9 (zinc finger CCHC-type containing 9)
- ZDHHC11 (zDHHC palmitoyltransferase 11)
- ZMYM3 (zinc finger MYM-type containing 3)
- ZNF410 (zinc finger protein 410)
- ZNF496 (zinc finger protein 496)
- ZNF606 (zinc finger protein 606)
- ZSCAN20 (zinc finger and SCAN domain containing 20)
- ZYX (zyxin)

Kinase: HIPK4 (homeodomain interacting protein kinase 4)
